Organism: Mus musculus
Source: Gene Ontology annotations
Aspect: molecular function
Evidence codes: IBA biological aspect of ancestor; IDA direct assay; IEA electronic annotation; IMP mutant phenotype; ISO sequence orthology; ISS sequence or structural similarity

Genes annotated directly (3):
- Lacc1 (laccase domain containing 1): enables, IEA; ISS; ISO
- Pnp: enables, IMP PMID:10859343; IDA (occurs in enucleate erythrocyte) PMID:109081; IMP (part of AMP catabolic process) PMID:11783524; IMP (part of IMP catabolic process) PMID:11783524; 53 more
- Pnp2: enables, IEA; ISO

Further genes annotated to more specific terms (1):
Mtap

GO term: purine-nucleoside phosphorylase activity
Catalysis of the reaction: purine nucleoside + phosphate = purine + alpha-D-ribose 1-phosphate.
Identifier: GO:0004731
Parent terms: is a pentosyltransferase activity
Child terms with annotated genes: S-methyl-5-thioadenosine phosphorylase activity (2); guanosine phosphorylase activity (3)
